Gene list: Agranular insular area, dorsal part, layer 1
Species: Mus musculus (genes given as human orthologs)
Database: Harmonizome dataset Allen Brain Atlas Adult Mouse Brain Tissue Gene Expression Profiles
Set type: tissue
Association: gene-tissue associations by differential expression of gene across tissues
Measurement: gene expression by in situ hybridization

High expression (946):
KARS1, PPM1K, SORL1, WWC1, PFKL, MAP6, CYCS, CHD5, PEX5, RAB1A, ACTR2, LOC102723545, SV2B, CNOT7, TPI1, DYRK1A, ADGRL2, KLC1, PPP1R3C, CELSR2, RSPH4A, ZMYND15, PRKCB, RAB12, BTRC,
CTNND2, RAB3GAP2, ASXL3, PEBP1, CDH10, RUFY1, MRAS, GOLGA2, ZNF778, SEC63, IPO7, BNIP3, SPACA1, EHBP1, EIF1AY, LARS1, RAB5A, MAST3, FBF1, LNPEP, HM13, MICU1, TTLL1, PMM1, ACP3,
SNX10, PACS1, REPS2, DPY19L1, JAZF1, STMN2, SH3BGRL3, DACT2, TXN2, DBX2, MAGI2, FGFR1OP2, EXTL1, FBXO42, FBXL2, DOLPP1, SPIN1, A3GALT2, MCEE, SNX18, DIABLO, DYNC1H1, METTL3, TPPP, POLR2K,
CCDC73, LRRC73, COMMD3, CLPS, PCLO, ADAP1, DCTN3, BRK1, CDYL2, SRR, SLC1A1, FAM171A2, GRIA3, EFHD2, CTDNEP1, NQO1, FGL1, CLEC10A, PCSK2, PDSS2, B4GALT6, TMEM120B, COX19, MFAP1, VAPA,
MMP16, BLM, IMP3, SNX3, ARFIP2, SELENOW, KLHL31, DPF1, SDHAF3, CORO1B, PRSS16, ZNF148, ENSA, WDR33, PAK1, SUMO1, CIB1, MEP1A, RAB9A, C19orf67, RNF146, LRRC41, MED9, OSCP1, KCTD11,
EVC2, SPACA3, MAT2B, FKBP15, TUBGCP2, SOX18, RPH3A, SAPCD2, OR10S1, ARID4A, RELCH, OXSM, LRRC30, BRAP, NAA16, PRR14, CAPN5, NDRG3, NUDT9, LRRC4C, EP300, BMP1, TPR, CYTIP, SSB,
CAP1, DGKE, MSH4, ACTR1A, PPP1R21, LRRC59, DKK2, RBM5, CAMSAP2, TARDBP, ZWINT, C2orf69, ZNF697, PIANP, ZBTB39, FANCG, SBNO1, HAPSTR1, SLC30A3, HCFC2, ODAPH, CERS5, SPPL2C, NOL4, ATP8B2,
PIK3R1, SPOP, NFYB, HILPDA, FYRD1, DRAP1, TMEM202, PDIA3, RBM11, TRRAP, POLR3D, CHMP7, EFL1, RPUSD1, HSP90AB1, DPP10, IL11RA, ZNF507, BMF, PPP1R37, RNF217, KLK5, FBXO22, HNRNPUL2, ZBTB33,
PALM2AKAP2, ATP6V1B2, TSPEAR, RBM15B, FBXO45, KLF12, C1orf185, SYNPO2L, TMEM52, HACD2, SMARCC2, OR8D4, CDCA8, IGSF1, COL20A1, ECHDC2, CACNB1, SGSM3, RALGAPA1, ELOA, RAB6A, PRKCSH, NUDT4, OR7C1, CTBS,
SAMD4B, BRWD3, KCNB1, TECPR2, RTN4RL1, CASP3, ZC3H18, ZBTB2, CHKA, UVRAG, CMAS, TMPRSS15, R3HDM2, ZBTB34, PTRH1, KAT7, GNAI1, CNNM3, MRPL27, SOAT2, MRPL40, CHIC2, LY6G5C, MYO9A, CCDC181,
PPP3R1, KLF10, OPA1, TRIB2, ADAMTS9, PPIC, POLB, MBD2, LAPTM5, C20orf173, SIDT1, NDUFAF8, DPH7, IFT56, VPS26C, MRPL58, IRF2BPL, PLAAT5, NCF2, MRM3, ANKRD34A, PRKCI, SEL1L, CYB5A, UBE2E1,
PNRC2, C5orf34, GSDMA, MGAT5B, GNB1, OTX1, TGM6, KIFAP3, LRRC57, ACTN4, ACTL7B, EXTL3, HSPA1L, PSMD10, GRIN1, EGFL6, TCTN2, TMEM175, SLC35G6, FETUB, CDK9, ACADM, SLC25A51, SRPK2, SLC30A4,
CASC3, ABCB11, RBM18, HINT2, MORC2, WDR74, KCNV1, COX7A2, PSMB3, KALRN, ZNF595, GRID1, TCEAL9, TMEM81, HOXC12, CCR9, KEL, EIF3C, FLOT1, GPATCH1, RDH12, LIPT1, CDK11A, RUFY2, SNAP25,
RAD52, FUT1, GTSE1, CDC42SE2, GOLGA4, EFCAB6, CHAC2, CNOT1, KPNA1, TSEN34, ARHGAP45, ZNF623, RNF214, ST6GAL2, DNAJB8, VCP, RAPH1, FMN2, LLPH, TLX2, DISC1, EFCC1, IL5RA, SYT1, STRAP,
PCDHB4, MON1B, DRC4, MTR, CD300LF, AMMECR1L, SUPT6H, TMEM38A, LRRC66, TRIM6, POC1A, KAT2A, PLD4, TMEM131, ADGRB1, DKC1, MAGI3, PPIB, GNGT1, DUSP23, SLC6A19, ADORA2B, MAN2A1, TCEA3, RAG1,
ARL5C, DNAJC13, APOM, KIAA0319, GCFC2, ECD, LRWD1, CIMIP4, DRP2, GALNT11, LINS1, GIPC1, KIFBP, CLDN9, LRIT1, B3GAT1, HEXD, HERC3, ADIPOQ, RER1, CD302, HMBS, SMNDC1, FBXO34, FAM32A,
NNMT, WDR26, SLC35F2, SOS1, PCLAF, RIBC2, TWSG1, CLIC1, C9orf40, INSYN1, TIPE2, ARIH2, RIOX2, PAOX, NDST2, LAMB3, C12orf42, SRSF6, ANKS3, PAFAH1B1, GADL1, GAP43, JMJD4, CIAO2A, SCUBE1,
TFEC, EIF3A, TMOD4, RNF145, NVL, COMMD10, GARIN5A, ITGA2B, MCRS1, NCAM2, BCL2L2, LGI1, RAD51C, MFSD11, EIPR1, NELFE, GLIS1, IL17A, USP16, FBXW8, FGD2, WRAP73, OLFM2, RTL6, RBP3,
SMAGP, SNAP23, NUMB, DNAJC21, PPP2R5E, OLFM1, DPEP3, CCNT1, GATAD2B, EGR4, EGLN3, PTGES, C10orf62, EXOC3L4, PCDH10, TCF23, MAGEB1, ZNHIT2, TAS2R10, SNAI3, DCAF17, PPP1R3F, OSTM1, CYP24A1, CCNE1,
CKAP5, CMIP, HACE1, PCMTD1, CDK8, FUCA2, RAB5C, MAN1A2, IRF5, RNF25, CCNG2, GPR158, SCYL3, TREM2, KRT36, CNGB3, RASEF, TRPV2, PKDREJ, ACVR1B, TAF2, IL34, DDRGK1, CCL5, AGA,
CYTH4, CTNNA2, DHH, MACROH2A2, CTNND1, LRFN4, XRCC6, ZNF771, CTDP1, OR52J3, GCC2, HDAC9, VKORC1L1, DNAJC8, AASDHPPT, PGBD1, MYRIP, MMADHC, G2E3, FBXL16, CHRND, FNTB, HNRNPF, VPS8, CXorf65,
CLINT1, MSL2, LRATD1, SLC17A5, PUDP, NECTIN3, GBP3, TCOF1, GPR152, MEDAG, ADAD1, PSRC1, SPRY2, DCAF12L2, VSTM2B, INIP, BCL7C, DPEP2, ADGRL1, IL27, RHBDL3, YPEL2, NOCT, AHRR, FAM124A,
PEBP4, HOXD13, AMBP, KLHL41, DPEP1, ZBTB24, STUB1, CELF3, DPP4, EPOP, TMEM181, AXL, IL12A, CCDC9B, PAK5, OTUD6A, TNNC1, NFATC4, NEDD8, THOP1, ZBTB48, SLC39A10, MXD4, ARL5A, VPS52,
STIM2, SEPTIN5, UBE2C, AARS1, IGSF8, PRM3, HTRA3, CES5A, UQCC2, PLA2G4E, SLC51B, TRAK2, CPLX4, AQP7, RBM7, SEPTIN1, NR2F1, TXNDC9, UBALD2, SLC22A16, XRCC3, NCOR2, GMEB1, GIPR, KIAA0513,
NECAB1, FEZF2, PSMD8, CACNG3, PCNA, DNMBP, THRAP3, CFAP36, WDR47, CHST1, ZNF316, PCSK9, SF3A1, MYCT1, UEVLD, SUSD5, TRMT61A, DOK7, MTERF4, OR10P1, SNX13, NCSTN, ADAM33, SART1, HAUS7,
ARF3, FAM131B, COX4I1, ALAS2, RNMT, RHAG, STUM, ILKAP, STEEP1, POLR2E, LOC152586, CCL1, NXNL1, KLHL2, HOXB2, ARHGEF2, BAG4, PROKR1, CIMIP6, PCIF1, BCAS2, GRIK5, NGEF, TOM1L2, MACROD2,
GRPR, PLA2G2C, TRIM45, PTER, MYH11, LRRIQ1, EGLN1, KCTD17, PPM1G, ARHGAP26, LEMD2, RAB23, ASB7, H2AC25, ATP6V1D, EPS8L1, GPR3, CCDC88A, ACACB, SLC16A5, CCT5, SCHIP1, FAM110D, DLGAP2, AFDN,
MSLN, PPEF2, ARK2C, OR4D6, ZSCAN12, CDK17, FBXO48, MAN1C1, MBD1, MYH3, GPRC6A, HSPA4, CEND1, KIAA1549L, ATAD2, F7, SLCO4A1, TIMM29, FBXL19, PIP4K2A, RMND1, TRA2A, VOPP1, LY96, KNG1,
DSC3, PDCD4, CELA2A, TOP1, TPP2, PDGFA, CCDC116, ASPNAT, ADAM20, PUM2, GGNBP2, TIMM8B, CHRM3, RAPGEF6, FCRL5, NEGR1, CYP2C9, AOC3, CPA5, TMC2, FAM171A1, NTRK2, TMEM236, PCDHA6, SMYD1,
FAAH, CCNA1, BFSP1, RPL5, XPA, TMEM138, KRT1, SHOX2, ADAM10, DYNLT4, CRTAM, SLC4A10, MBNL3, PNRC1, SH3GLB2, B4GALT2, PADI3, CATSPERZ, ARL15, KATNAL1, RAB10, RMND5B, CCDC27, MOB1B, YKT6,
ATRX, RBCK1, KRT77, MAB21L3, OR6F1, FAM216A, ARHGEF5, BEST1, DLGAP3, GAPT, NCDN, ESPNL, SSNA1, FUBP3, FRZB, SPATA22, GADD45A, SDHA, UCP3, RAB11FIP2, GSTZ1, LARGE1, CRY2, RNF103, FTMT,
ENO1, SH3TC1, GPR85, CDKN3, ELL, PPP2R1A, SPTAN1, IRGC, ADAM2, VGLL4, CASP16P, GPR156, PRR15L, PLXND1, RANBP10, AURKB, KCNU1, PNPLA5, ACOT4, SMPD4, GUCY1B1, GSG1L, ROM1, PARP9, TRMT5,
MSRB2, REG3A, FYN, JPH1, ITSN2, BRF1, TRIM3, ZNF12, NXPE4, PPT2, SEMA4F, BNIP5, PTPRJ, COMMD7, ZNF362, NR5A1, CCDC71L, PCDHB14, LRRTM3, DTX3L, SLC36A2, SHC2, DHRS3, TNPO3, IRX6,
STRIP1, CCDC148, TPRG1L, TMEM54, TMEM221, SLC16A8, REM2, CASK, MIDN, THPO, TMCC3, ALKBH1, SPC24, ACSM3, TEX10, TLNRD1, CDC6, OR6K2, PWWP2A, ASIC4, MEF2C, USP19, CASQ1, CNTN3, CTCF,
GADD45B, ZBTB18, DKKL1, CCKBR, SNX7, MST1, THRA, SMOC2, EXD2, HARS2, NASP, AP1AR, ZNF469, LYG2, CCIN, FOXJ3, TMEM79, DNASE2B, ETAA1, PNLIPRP2, TIMM17A, FBXO6, APLP2, MMP20, DDB2,
RLN1, RORB, PADI4, UNC119B, ZBTB45, ROCK1, IKZF5, DUT, SEC16A, SOX30, AIPL1, SPIC, ZNF770, ANGPTL4, SACK1G, MRPS23, TLCD3A, CSGALNACT1, ARMC12, VPS16, CACNB4, RASL12, ARL14, MUC5B, GNG10,
USP10, ZFP42, MPP2, PGAP3, FIGLA, TMEM106B, MFAP5, GJB4, IL18BP, DLG3, FAM171B, ZNF382, NALCN, MCEMP1, PCDHB15, ANKRA2, CFAP90, BOK, BTBD10, TMEM95, NDRG4, HEBP1, MIXL1, COL9A2, HERC4,
SNTG2, MOB1A, SCGB3A2, NLRP3, STN1, PRNP, YPEL3, PPFIA2, DOCK3, METTL23, BLTP3B, TXNL4B, LYZL1, MMP21, NAA10, AP5M1, UBE2R2, STX1A, DNASE1L3, KRTAP15-1, STARD3

Low expression (641):
UNC5B, SERPIND1, APEH, ZNF726, CHCHD1, TMEM132C, PHF20, SBK3, PTRHD1, PRR18, ZC3H12C, IMMP2L, ISCA2, P4HB, TTYH2, NDUFS8, CERS2, MEX3C, TYMP, AMY2B, PHAX, GAB1, RNASE12, DEGS1, PKD2L1,
STARD9, RIPPLY2, ABCA2, GATM, IQSEC1, PLA2R1, DNPEP, PSMB7, TSPAN2, LRPPRC, FGF9, PLEKHG2, OR3A3, TPCN2, IGSF10, SH3BGRL2, GSN, EIF1B, NFE2L3, FLNA, BCAS1, KBTBD2, METTL21C, CISD1, TPH2,
LGI4, ELOVL6, USP40, SIX3, CEPT1, DENND2B, SMC1A, CTRC, ENTREP1, NIPAL4, ASPA, TTK, OCM, MUSTN1, HTT, GABRA2, C6orf136, DSCAM, KLF2, ATP5MC3, CHRM5, BCAN, GLIS3, TIMM21, REEP2,
PARD6G, SMAD2, OSBPL9, NSDHL, RPS15A, UQCRFS1, CUEDC2, NSMAF, UBE2I, OR4N5, SEMA5B, PIDD1, FADS6, SNAPIN, HDAC5, TATDN2, ATP13A4, VWCE, RAB20, DNAJC6, MYH14, TXNRD1, UPF1, DIS3, PLGRKT,
SLC25A17, SLC38A4, BDKRB1, PAGR1, HUNK, G6PD, CHCHD2, RPL19, RANBP6, TEX11, IK, KRT81, ATAD5, UBXN7, NOXRED1, IGHMBP2, SPAG8, ECHS1, C16orf54, ADGRF4, LRIG1, FBXO24, RPS11, DMP1, SLC7A5,
PARP2, PIAS2, RASGRP3, SDR39U1, ZSWIM2, SNRNP25, MROH7, TBKBP1, SRCAP, RRP15, PPP1R27, TYW5, MAGEA11, FZD6, RPGR, TMOD2, GRB10, CLCN7, MTERF3, PARN, PACS2, CDHR4, HES7, RPS26, TMEM87B,
TNNI3, LLGL1, LGALS2, JAM3, NOTCH3, VSIG8, GABRG1, SMARCD3, OR51S1, CRYAB, NEK1, INPP5B, ZNF502, LVRN, PAIP2, DLEC1, RPL14, MSS51, ARHGAP12, GLRA2, CUZD1, PDCD6IP, CREBL2, RPN2, NSF,
CEMIP2, SFPQ, SLC15A4, RNF13, AGTR2, ATP13A5, OAZ1, STK36, PCBP4, ANKRD55, MED18, GPHA2, FES, DENND5A, FASN, ODF1, TRIM28, MYL9, HOXC9, LRBA, HMGA1, ZCCHC7, GRAMD2B, TMEM163, TMPRSS12,
NFAT5, CENPI, B3GALT5, HIPK2, CECR2, ACBD4, SNTB1, SPINK8, OLIG1, UBE3D, DPYSL3, MOBP, MKI67, SOX10, BIN1, SLC44A1, DPYSL5, CRTC3, FRAT1, TMEM190, PDE9A, TENT4B, ZKSCAN2, SLC12A2, SLC2A1,
ARL9, ELAVL2, IL1R1, RPL17, SLC10A4, TVP23A, SCRIB, MKRN3, C16orf95, CSRP1, AHNAK, SEMA6D, ALDH1A2, COPRS, PMP22, OR2AG1, SPOPL, LRRC34, GDF5, IGF2, HK2, MTM1, FAM221A, STEAP2, TMPRSS11F,
TCF12, DIP2A, TNKS, TRIM56, NOL7, PBRM1, LRRC3C, SLIRP, PHKG1, VSX1, ZNF354B, SLC6A13, BRD10, CAB39, LY6G6D, RGR, ERICH6B, NOP56, PPFIA1, STK33, NRBP1, ITGA2, LHX4, MSH6, NTN1,
RPL13A, PTGDS, ZFP30, NUP210, PRPF4, SELENOP, RPUSD4, TEKTL1, CTHRC1, GJC3, FNDC8, MBP, MAGEL2, TMEM43, DNAJB7, DOK1, BSG, NDUFA9, CUL3, MYOM3, BLOC1S5, SLC24A3, ZNF296, JRKL, TAS2R60,
RMC1, OPALIN, PRKRA, CCDC61, ADPRH, CD9, SUOX, LY86, NBAS, CCT4, PDLIM2, CCDC42, ZNF790, PNKP, AUH, PLCB2, CLIC6, CD99L2, UNC13C, CKB, KIDINS220, SERTAD4, STXBP3, SLC4A4, MAP3K4,
SLC6A15, UROS, PHLDB2, ST8SIA4, MTSS2, EEF2, DDIAS, SNX19, GLTP, PFDN4, UMPS, ALDH1A1, TBC1D9B, DENND4B, CDADC1, RWDD2A, TMEM11, UGT8, SLC25A39, GMNC, CLASP1, TBPL2, IFT70B, ABCA7, CAPNS1,
TCF20, DSP, NYNRIN, IRAK3, ATP6V1F, AURKAIP1, LY6D, ELMOD3, LMTK1, PCYT2, FGFR2, PAPLN, BTF3L4, PTPMT1, UPK3B, PLEKHH1, PNKD, USP35, HELB, LTBP3, MTRR, WDR72, C20orf96, SGCG, SEC24A,
TEAD1, ATP11C, PIK3C2B, JUP, RXFP2, POLR2M, MYBBP1A, EIF3E, JPT2, CLCA4, ERCC6L2, MSN, CMTM5, APOO, PRSS42P, ZFP41, CP, PCSK7, GJB6, TRPC4AP, FAM114A2, SEPTIN2, ZDHHC12, NIPSNAP2, RNF14,
MAPK15, CCDC6, DYNLT3, ALDH5A1, ITPR2, CRYGN, SH3BP1, MIER1, SLC6A12, TSPOAP1, TBC1D15, VSIG10, STARD13, FNTA, ATP5PB, GRIA4, TSPAN6, NDRG1, PLEKHG4, PPP6R3, LAPTM4A, SNAP29, NR1H3, SP1, CA2,
ARHGAP5, SQLE, MSX1, NKRF, DNAAF9, NPR2, DOCK6, USP8, SCYL1, SPTSSB, P2RX5, RPS2, CLSTN3, ZNF622, NDUFA6, MICB, ADCYAP1R1, NACC2, CLASP2, HACD4, SLC4A9, SKIDA1, IZUMO1, SAR1B, GPAT4,
NRF1, DOCK10, SPESP1, ZCRB1, HDHD2, DNAJC18, HDAC8, TGFB2, TRPM7, HDAC6, HCN2, HIGD1C, TTC19, GSTP1, ELF2, SNRPN, CACNA2D2, TMEM151B, DBNDD2, NOTCH2, GHR, PRDX1, RABAC1, BCAP31, CSF1,
PELO, HSD17B12, FBXL13, MAJIN, TRIM2, GFRAL, CASQ2, CD14, LFNG, IP6K2, HDLBP, RFT1, ELL3, PAQR8, PLEKHG3, TICRR, NUP98, DNAJC11, C1S, PLPP4, RARRES2, IBA57, BBS2, RPL4, PEG3,
NDUFS3, PCOLCE, SEMA4G, ETNK1, TMC3, AP1S2, DGUOK, MCM8, INSIG1, HORMAD1, HBP1, MAP3K10, ADAMTS2, BMPR1A, RCHY1, XIAP, RHBDD3, APBB1, PANK4, HNRNPH1, ADAMTSL5, BCAM, MAG, RASL11A, MOG,
U2SURP, CYTH2, PTPRC, EMC10, GPR22, SUCNR1, RPL26, RDH11, UBE2L3, ABCA3, TMX2, MPI, DESI1, AGAP1, MXRA8, PCNX4, FRMD4A, ZBTB11, ZNF566, MEGF8, RCAN3, FANCC, FRY, TMBIM1, RAB38,
CACNB2, SLCO3A1, SLC16A1, PTGER1, SNRK, IFTAP, GSDMD, ADIPOR2, KCNJ10, MTA3, DUSP10, MTBP, HJURP, CLEC4M, TYW3, GAREM2, ACKR5, CRYGS, SACM1L, TUBB3, LIPF, SLC44A2, P2RX6, RNF112, SLC22A8,
PHYKPL, BATF, UBE2V2, CCDC13, VPS35L, CAPRIN2, KLHL22, RHOBTB3, CHFR, SOCS5, CLPX, NMRAL1, MAD1L1, AK3, PCNX3, RIMKLB, TMEM126B, MAST1, ADAP2, ST3GAL1, ZNF585A, ITGB1, FOXD4, CLEC1B, EHMT1,
MOGAT1, AIG1, SLC17A6, GNA13, DDO, DGKQ, PRCC, PANX2, GNRHR, SNX6, UTP3, GAS2, RPRD2, MRGPRX4, SAT1, UTRN, MMP15, RNF34, MAP2K6, ELOVL1, VWF, VGLL1, BRF2, DNAJA3, SAXO6,
NRSN2, SURF1, IDUA, RAB9B, DDX11, ACTB, WNT2B, SLC10A5, M6PR, GUCY2D, GUSB, IL36A, WSCD1, ARID3A, COQ5, DLK1
